GO term: interleukin-6 binding
Species: Rattus norvegicus
Database: Gene Ontology annotations
Description: Binding to interleukin-6.
Identifier: GO:0019981
Synonyms: IL-6 binding
Parent terms: is a growth factor binding; is a cytokine binding
Aspect: molecular function
Evidence codes: IBA biological aspect of ancestor; ISO sequence orthology

Genes annotated directly (2):
- Il6r (interleukin 6 receptor): enables, IBA; ISO
- Il6st (interleukin 6 cytokine family signal transducer): contributes to, IBA; ISO
